WAY-359523
Homo sapiens, Probes & Drugs

Targets (5):
- HPGD (15-hydroxyprostaglandin dehydrogenase): biochemical pActivity 5.1
- LMNA (lamin A/C): biochemical pActivity 7.05
- NPC1 (NPC intracellular cholesterol transporter 1): biochemical pActivity 5.25
- RORC (RAR related orphan receptor C): biochemical pActivity 4.5
- RAB9A (RAB9A, member RAS oncogene family): biochemical pActivity 5.5
